Organism: Drosophila melanogaster
Source: TFLink, small-scale evidence

Targets (2):
- Cf2 (Chorion factor 2): inferred by curator [ORegAnno]; PMID 26578589, 1411512
- Cp15 (Chorion protein 15): inferred by curator [ORegAnno]; PMID 2120114, 26578589

Transcription factor: Fs(2)Ket (Female sterile (2) Ketel)
